Skic8 (SKI8 subunit of superkiller complex)
Mus musculus, TransmiR v3, ChIP-seq

Level 1: binding at a predicted promoter (2):
- mmu-mir-101c
- mmu-mir-6236

Level 2: binding at a promoter supported by high-throughput data (1):
mmu-mir-7070
